Gene set: LCOR
Species: Homo sapiens
Database: Harmonizome dataset Pathway Commons Protein-Protein Interactions
Description: ligand dependent nuclear receptor corepressor. LCOR is a transcriptional corepressor widely expressed in fetal and adult tissues that is recruited to agonist-bound nuclear receptors through a single LxxLL motif, also referred to as a nuclear receptor (NR) box (Fernandes et al., 2003 [PubMed 12535528]).[supplied by OMIM, Mar 2008] (NCBI Entrez Gene Database, 84458)
Link: http://www.ncbi.nlm.nih.gov/gene/84458
Set type: interacting protein
Association: protein-protein associations from low-throughput or high-throughput protein-protein interaction data
Measurement: association by data aggregation

Genes (10):
CTBP2, HDAC3, HDAC6, HDAC1, ESR1, KLF6, HDAC4, AR, VDR, CTBP1
